# PMC3702285-cddis2013211x6.pdf-329-PRKACA PRKACA

Organism: Homo sapiens
Source: Enrichr library Rummagene kinases
Set type: gene sets mined from supplementary tables of open-access papers
Resource: https://rummagene.com/

Genes (35):
ADCY7, ASPSCR1, BRF2, CAMKK2, CBR4, CHD6, DOCK5, DPY19L1, ELP3, F3, FADS2, FCRLB, FHIP2B, GTPBP3, HMBOX1, HSPA1A, IDH3B, KCNMB3, KIAA0930, KLHL21, MT1X, MT2A, NCLN, NRP1, PPP1R3D,
PPP1R8, RALA, RETSAT, RPL21, SKIC8, SLC60A2, STK16, SWI5, TRAPPC14, UPK2

Study: PMC3702285
